spina bifida
Homo sapiens, GenCC gene-disease validity submissions

Identifier: MONDO:0008449

Genes (1):
- FKBP8 (FKBP prolyl isomerase 8): moderate (autosomal dominant, PanelApp Australia) PMID:32969478
